# fluoxymesterone

Organism: Homo sapiens
Source: DSigDB
Evidence: approved drug, PubChem bioassay activity

Targets (4):
- AR (androgen receptor): Ki 0.0057 uM; Potency 0.0335 uM; Potency 0.0355 uM; Potency 0.0391 uM
- ESR1 (estrogen receptor 1): Potency 14.9601 uM; Potency 38.8062 uM
- KCNK3 (potassium two pore domain channel subfamily K member 3)
- NR3C1 (nuclear receptor subfamily 3 group C member 1): Potency 0.6203 uM; Potency 1.5089 uM; Potency 10.0 uM
